isthmic part of the periaqueductal gray
Mus musculus, Enrichr library Allen Brain Atlas

Set type: genes expressed above or below the brain average in a brain structure
Resource: http://www.brain-map.org/

Up-regulated or higher (301):
Abca1, Abcc12, Ache, Adgrg6, Adipor1, Adsl, Aff4, Aida, AKR1C3, Alkbh6, Aloxe3, Ambn, Amigo3, Ap1m2, Arhgap15, Arhgef40, Asgr2, Atpsckmt, Bmp10, Bmp2k, Bnc2, Bpi, Brix1, Btbd2, Btnl9,
C11ORF53, C15ORF39, C16ORF54, C19ORF81, C1qtnf5, C5ORF63, C8g, C9orf72, Ca1, Cbx1, Ccdc110, Ccdc17, Ccdc87, Cd80, Cdc7, Cdkl1, Cecr2, Chat, Cip2a, Cited1, Clec11a, Coxfa4l2, Crbn, Crybb2, Crygb,
Crygd, Crygn, Gip, Ctdspl, Cygb, CYP3A7, Cyth3, Dcaf15, Ddx28, Ddx51, Dennd1b, Dhx35, Diaph1, Drd5, Dtwd2, En1, Ephb1, Ephb2, Ergic2, Ern1, Exd1, Fam120c, Fam89b, Fat1, Fbxo5,
Fbxw8, Fchsd2, Fcrl1, Fen1, Fermt1, Fgfr1, Fkbp11, Flii, Fndc7, Fyttd1, G0s2, Galk1, Galm, Gfra1, Gga3, Ggps1, Gjd3, Glb1, Glra4, Gpr139, Gpr149, Gpr176, Gpr180, Gpr183, Gpsm1,
Gtpbp4, Haus6, Hcfc1r1, Hjurp, Hmgcll1, Hmox1, Hnf1a, Hnf4g, Hoxa6, Hoxb13, Hsf2bp, Hsf4, Htr2c, Ifna4, Il12a, Il23a, Insc, Irx4, Isl1, Itga8, Itpr3, Kat2b, Kcnj1, Kcnmb2, Kctd4,
Klhl14, Klk10, Krt14, Leng1, Lif, Lilrb4a, Lmln, LOC101929469, LOC390937, Lpcat1, Lpcat2, Lrrc10, Lrrc24, Lrriq4, Lrrtm2, Ltbr, Lvrn, Lypd6b, Mab21l1, Map3k15, Mapkapk3, Mapkbp1, Mcam, Mecp2, Mex3d,
Mmp13, Mogs, Msx2, Mybphl, Naxe, Nek3, Neurod4, Neurog1, Nfatc2, Nfkbib, Nhej1, Ninl, Nipal1, Nod1, Npas1, Nr2e1, Nsd2, Nsmaf, Nubp1, Nup35, Ogg1, Or1n2, Or4b1, Or51d1, Or8i2,
Paip2b, Paqr8, Pax5, Pbk, Pcca, PCDHGB3, Pdcl2, Pdcl3, Peds1, Pfkfb1, Phf8, Plcxd3, Plekha3, Plin5, Plxdc1, Plxna1, Pnkd, Pnlip, Polg2, Polr2m, Ppil4, Ppl, Prmt2, Prop1, Ptx3,
Qtrt2, Rab9b, Rac3, Rassf5, Rbm6, Rcan3, Recql, Rnd1, RNF113A, Rpain, Rpl37, Rpp30, Rps18, Rps20, RPS4Y1, Rras, Rtkn2, Ruvbl2, Rwdd2a, S100a13, S100a14, S100a9, Sars2, Scamp1, Scamp3,
Sema3f, Sema7a, Senp8, Setx, Sfxn1, Shmt2, Shroom4, Sirt1, Six6, Slc22a15, Slc29a2, Slc37a4, Slc45a4, Slc4a9, Slc7a6, Snapc5, Sp1, Spag11b, Spats1, Spem1, Ss18l2, Stbd1, Stk31, Sun3, Tacr1,
Tacr2, TAS2R4, TAS2R60, Tbkbp1, Me1, Tcf7l1, Tex13b, Tfcp2l1, Th, Tmem102, Tmem117, Tmem19, Tmem86b, Tnfsf14, Traf1, Trim39, Tsen15, Tsks, Tspan6, Ttc23l, Ttll10, Tuft1, Txnrd1, Ube2u, Ube3d,
Ubfd1, Ufsp2, Ugt2a2, Usp6nl, Usp9x, Virma, Vldlr, Vsx1, Washc4, Wbp2nl, Wnt6, Wrn, Wwox, Zcchc2, Zfand2a, Zfp1, Zfp30, Zfp354b, Zfp553, Zfp592, Zfp90, Zik1, ZNF189, ZNF226, ZNF469,
ZNF471

Down-regulated or lower (300):
Sdcbp2, Cenph, Casp8ap2, Smtnl2, Pgm2, Trpc7, Cnga4, Mmp12, Jmjd4, Mark4, Med27, Plpp2, Ercc8, C11ORF24, C2ORF88, Tmem209, Col22a1, Galc, C2, Tbck, Mgat1, Zfp42, Klhl3, Mmp21, Alg9,
Alkbh1, Dnajb13, Tmem53, Mov10l1, C9ORF40, Mettl22, Gemin5, Sft2d2, Cnmd, Ccrl2, Tapbpl, Adi1, Cinp, Tnfaip8l1, Cox16, Ciao3, Eif4ebp2, Pla2g3, Anxa13, Ramp2, Sec63, Bhmt, DAZ2, Eno4, Rnase13,
Mgst1, Ttl, Efcab7, Slc5a9, Sypl2, Gpr35, Dapp1, Tmc2, Slc25a32, Surf6, Hacd4, Tssk3, Ppwd1, Rtl4, Adamts18, Cybrd1, Twf2, Arr3, Tagln2, Pgk2, Mmrn1, Rpp40, Nfu1, Yap1, Pigw,
C4ORF22, Arrdc2, Nos2, Kmo, Mfsd2b, Krt84, Rfc4, Zfp879, Osgin1, Polr3f, Gask1b, Sh3rf3, Nop16, Arhgap30, Fam53a, Ccdc117, Galnt7, Slc15a3, Mb, Lyzl1, Gna14, Il6ra, Tmem171, Ccnj, Srpx,
Efl1, Gp6, Hgfac, Txndc11, C20ORF173, Lpar5, Sult1c2, C1QTNF9B, Epcam, A4galt, Tspan33, Deptor, Cfb, Mogat2, Nrarp, Arl14, Sim1, Inhbc, Cwf19l1, Psmg3, Socs6, Trib3, Slc12a7, Nsun6, Dera,
Zfp3, Gask1a, Alg3, C16ORF52, Chac2, Elmo3, Slc26a2, Ccl22, Fbxo6, Izumo1r, Ndst2, Prps1l1, Gprasp3, Peli1, Arpc2, Golph3l, Lig4, Lmbrd1, Fbxo8, Rnf2, Haus1, Otor, OR4C45, TTC30A, Chrne,
Lrp10, Cnot8, Tent5b, Mtrf1l, Neurl2, Fbxw9, Ubqlnl, Naa16, ADH1C, Ccnb1, Tex13a, Zfp786, Bpifc, Gemin4, Casp7, Acss3, Wnt16, Alkbh8, Ccn4, Vps4a, Shmt1, Eddm3b, Or1b1, Tab2, Topors,
Ulbp1, Fars2, Magt1, Mpg, Ankrd22, Bend3, Gsto2, Utp25, Nat8, C1qtnf7, Htr2b, Trpv2, C11ORF63, Atp10b, Cdc42ep5, Ccs, Ctsk, LOC102723899, Tram2, Npbwr1, Bspry, Adamts20, Ctsh, Cd96, Atp6v0a4,
KIAA1804, Pkd1l2, Pkn2, Map4k1, Acmsd, Tap2, REG1A, Cd86, Ankmy2, Prdm9, Angpt1, Carm1, Eif4ebp3, C2ORF82, Or2t1, Il2rb, Vps16, Gas2l3, C12ORF60, Fancb, Ano2, Dnmt3l, Lmo7, Cimap1a, Foxr1,
Cnot6l, Rmnd5b, Tarm1, Prr5, C4ORF17, Foxd1, Egr4, Proc, Cd53, Gdf2, Prpf3, Lair1, Acvr1c, Dnase2a, Cyp26a1, Gnpat, Asb1, Rnft2, Pdc, Fxyd1, Zxdc, Zfp691, Rassf7, Uqcrq, Fbp2,
Fscn3, Cdc14b, Dennd10, C10ORF62, Adam21, Plac1, Serp1, Efcab6, Sit1, G6pc1, Alpk3, Trpm6, Phf7, Or2t6, Spata7, Fjx1, Ascl2, C14ORF79, C2ORF57, Prf1, C22ORF23, Elof1, Cpa3, Zdhhc5, Pde6a,
Irf4, CYP3A5, Tmem240, Rnf144b, Arg1, Dmbt1, Tex28, Cldn6, Slc43a1, Nt5e, Pard3, Zfpl1, Ddx3y, Cd109, C6ORF15, Arid5a, Cst11, Tex22, Uchl5, Arl5b, Vps54, C1d, Ybx1, Farp2, Surf4
